Organism: Homo sapiens
Source: Harmonizome dataset TISSUES Text-mining Tissue Protein Expression Evidence Scores
Set type: tissue
Association: protein-tissue associations from automated text-mining of biomedical literature
Measurement: association by text-mining

Genes (69):
- POLR2A (RNA polymerase II subunit A)
- AGMAT (agmatinase (putative))
- SPX (spexin hormone)
- IP6K1 (inositol hexakisphosphate kinase 1)
- SLC4A3 (solute carrier family 4 member 3)
- SLC36A4 (solute carrier family 36 member 4)
- IP6K2 (inositol hexakisphosphate kinase 2)
- SLC25A3 (solute carrier family 25 member 3)
- GSR (glutathione-disulfide reductase)
- NETO2 (neuropilin and tolloid like 2)
- MRS2 (magnesium transporter MRS2)
- CHD4 (chromodomain helicase DNA binding protein 4)
- RABAC1 (Rab acceptor 1)
- MGAM (maltase-glucoamylase)
- GALP (galanin like peptide)
- TYR (tyrosinase)
- SUPT20H (SPT20 homolog, SAGA complex component)
- JAM2 (junctional adhesion molecule 2)
- PAPSS1 (3'-phosphoadenosine 5'-phosphosulfate synthase 1)
- CA5A (carbonic anhydrase 5A)
- POTEI (POTE ankyrin domain family member I)
- PCK2 (phosphoenolpyruvate carboxykinase 2, mitochondrial)
- HIP1 (huntingtin interacting protein 1)
- ACT
- PCK1 (phosphoenolpyruvate carboxykinase 1)
- POTEF (POTE ankyrin domain family member F)
- ITGA2 (integrin subunit alpha 2)
- CA5B (carbonic anhydrase 5B)
- ACTG2 (actin gamma 2, smooth muscle)
- MTSS1 (MTSS I-BAR domain containing 1)
- CAT (catalase)
- BTNL2 (butyrophilin like 2)
- CA8 (carbonic anhydrase 8 (inactive))
- CA14 (carbonic anhydrase 14)
- ARG2 (arginase 2)
- OMG (oligodendrocyte myelin glycoprotein)
- SOD2 (superoxide dismutase 2)
- ACTA2 (actin alpha 2, smooth muscle)
- CA6 (carbonic anhydrase 6)
- CA7 (carbonic anhydrase 7)
- CA12 (carbonic anhydrase 12)
- PROK2 (prokineticin 2)
- CFB (complement factor B)
- FADS2 (fatty acid desaturase 2)
- CA13 (carbonic anhydrase 13)
- EEF1A1P6 (eukaryotic translation elongation factor 1 alpha 1 pseudogene 6)
- LOX (lysyl oxidase)
- MCM7 (minichromosome maintenance complex component 7)
- LBR (lamin B receptor)
- CLEC3A (C-type lectin domain family 3 member A)
- PKLR (pyruvate kinase L/R)
- DECR1 (2,4-dienoyl-CoA reductase 1)
- ARG1 (arginase 1)
- CLEC2B (C-type lectin domain family 2 member B)
- CLEC10A (C-type lectin domain containing 10A)
- EEF1A1 (eukaryotic translation elongation factor 1 alpha 1)
- CA3 (carbonic anhydrase 3)
- PAH (phenylalanine hydroxylase)
- CBLIF (cobalamin binding intrinsic factor)
- EEF2 (eukaryotic translation elongation factor 2)
- CA9 (carbonic anhydrase 9)
- G6PD (glucose-6-phosphate dehydrogenase)
- CA1 (carbonic anhydrase 1)
- GUSB (glucuronidase beta)
- SAA1 (serum amyloid A1)
- ACKR1 (atypical chemokine receptor 1 (Duffy blood group))
- ATP11A (ATPase phospholipid transporting 11A)
- IDH2 (isocitrate dehydrogenase (NADP(+)) 2)
- MDH2 (malate dehydrogenase 2)

Gene list: fungus form
